Set: BAMBI
Species: Homo sapiens
Database: Harmonizome dataset Pathway Commons Protein-Protein Interactions
Description: BMP and activin membrane-bound inhibitor. This gene encodes a transmembrane glycoprotein related to the type I receptors of the transforming growth factor-beta (TGF-beta) family, whose members play important roles in signal transduction in many developmental and pathological processes. The encoded protein however is a pseudoreceptor, lacking an intracellular serine/threonine kinase domain required for signaling. Similar proteins in frog, mouse and zebrafish function as negative regulators of TGF-beta, which has led to the suggestion that the encoded protein may function to limit the signaling range of the TGF-beta family during early embryogenesis. [provided by RefSeq, Jul 2008] (NCBI Entrez Gene Database, 25805)
Link: http://www.ncbi.nlm.nih.gov/gene/25805
Set type: interacting protein
Association: protein-protein associations from low-throughput or high-throughput protein-protein interaction data
Measurement: association by data aggregation

Genes (57):
ACVR1 ACVR1B ACVR1C ACVR2A ACVR2B ACVRL1 AMHR2 BMP1 BMP10 BMP15 BMP2 BMP3 BMP4 BMP5 BMP6 BMP7 BMP8A BMP8B BMPR1A BMPR1B BMPR2 DVL2 FKBP1A FZD5 GDF1
GDF10 GDF11 GDF15 GDF2 GDF3 GDF5 GDF6 GDF7 GDF9 GDNF HNF4A INHBA INHBB INHBC INHBE LEFTY1 LEFTY2 LRP6 MSTN NODAL SMAD6 SMAD7 SOX30 TGFB1 TGFB2
TGFB3 TGFBR1 TGFBR2 TGFBR3 TLL1 TLL2 UBC
